Organism: Danio rerio
Source: Alliance of Genome Resources disease annotations
Evidence codes: IEA electronic annotation

Associated genes (1):
- sptlc1 (serine palmitoyltransferase, long chain base subunit 1): implicated via orthology, IEA based on SPTLC1 (Hsa)

Disease: juvenile amyotrophic lateral sclerosis type 27
An amyotrophic lateral sclerosis that is characterized by early childhood-onset lower extremity spasticity manifesting as toe walking and gait abnormalities, followed by progressive lower motor neuron-mediated weakness without sensory signs or symptoms and that has material basis in heterozygous mutation in the SPTLC1 gene on chromosome 9q22.
Identifier: DOID:0081381
Synonyms: ALS27; AMYOTROPHIC LATERAL SCLEROSIS 27, JUVENILE; amyotrophic lateral sclerosis type 27
Parent terms: is a autosomal dominant disease; is a Juvenile Amyotrophic Lateral Sclerosis
